Gene set: PMC5037390 F6
Species: Homo sapiens
Database: Enrichr library PFOCR Pathways 2023
Study: PMC5037390
Set type: genes read from a pathway figure of a published paper
Resource: https://pfocr.wikipathways.org/

Genes (17):
ATF3, JUN, PDGFB, ATF4, GPNMB, BHLHE40, FOS, EGR1, FOSL1, COL2A1, NFE2L2, CXCL1, SOX9, TGFB2, CXCL2, APOE, NFKBIA
